# PMC3669416-pone.0064838.s001.xls-mHTT-CSNK1A1 CSNK1A1

Organism: Homo sapiens
Source: Enrichr library Rummagene kinases
Set type: gene sets mined from supplementary tables of open-access papers
Resource: https://rummagene.com/

Genes (502):
ABCD4, ABL1, ACACA, ADD1, AGO2, AHR, AIFM1, AIMP2, AKIP1, ANAPC5, ANAPC7, ANKRD2, ANKRD24, ANXA7, APBB1IP, APC, AR, ARAP1, ARHGDIA, ARID4A, ARNT, ARRB1, ARRB2, ATF3, ATG7,
ATM, ATXN3, AXIN1, BACH1, BAIAP2L1, BANF1, BARD1, BAX, BAZ1B, BCAP31, BCL2, BCL2L1, BCL3, BCL6, BECN1, BID, BIRC2, BIRC5, BIRC8, BRCA1, BRD2, BRD8, BRF1, BTRC, CALM1,
CAMK2A, CAMKK2, CARM1, CASP1, CASP2, CASP3, CASP7, CASP8, CBL, CBX5, CCNB1, CCND1, CCNE1, CD4, CDC16, CDC27, CDC5L, CDH1, CDK4, CDK5, CDK5RAP2, CDK7, CDKN1A, CDKN2A, CEBPB,
CEBPZ, CFLAR, CHAF1A, CHD1L, CHD3, CHD4, CHUK, COPS2, COPS5, CREB1, CREBBP, CSK, CSN2, CSNK2A1, CSNK2A2, CSNK2A3, CSNK2B, CTBP1, CTNNB1, CUL1, CYFIP2, DBNL, DDX17, DDX5, DEAF1,
DEDD2, DHFR, DHFR2, DHX30, DHX9, DLG4, DLX2, DNAJB1, DNM1, DNM2, DNMT1, DPPA4, DST, DVL2, E2F1, E2F3, EDF1, EEF1A1, EEF1A1P5, EEF1G, EGFR, EGR1, EIF2AK2, EIF3B, EIF3C,
EIF3CL, EIF3E, EIF3F, EIF4EBP1, EMD, EP300, EPAS1, EPS15, ERCC2, ERCC3, ESR1, ESR2, ESRRA, ETS1, ETS2, ETV6, EWSR1, EZH2, EZR, FADD, FAS, FASLG, FBP1, FBXW7, FOS,
FOXO1, FTH1, FZD7, G3BP1, GABBR2, GADD45G, GAP43, GAPDH, GATA1, GIT1, GOT2, GRB2, GSK3B, GTF2B, GTF2E2, GTF3C2, H2AX, H3-3A, H3-5, H4C1, H4C11, H4C12, H4C13, H4C14, H4C15,
H4C16, H4C2, H4C3, H4C4, H4C5, H4C6, H4C8, H4C9, HAP1, HCFC1, HDAC1, HDAC2, HDAC3, HDAC4, HDAC5, HDAC7, HDAC9, HDGF, HGS, HIC1, HMGA1, HMGB1, HNRNPK, HOXB1, HOXD8,
HSF1, HSP90AA1, HSP90AA4P, HSPA13, HSPA4, HSPA5, HSPA8, HSPA9, HSPD1, ID2, IFT57, IKBKB, IKBKG, IKZF1, ILF2, ILF3, IMMT, ING1, IRF3, IRF5, IRF8, ITCH, JUN, JUNB, KAT2A,
KAT2B, KAT5, KAT6A, KAT7, KAT8, KCTD17, KDM1A, KDM5A, KHDRBS1, KIAA0408, KLF8, KLHL42, KMT2A, KPNA3, KPNA4, KPNB1, LDB1, LMO2, LMO4, LRIF1, MAF, MAP1LC3B, MAP1LC3B2, MAP3K14, MAP3K5,
MAPK1, MAPK8, MAPK9, MAPKAP1, MBD3, MBD3L1, MDM2, MECOM, MED1, MED17, MEF2D, MGMT, MLF2, MLST8, MNAT1, MPP3, MSH2, MSN, MSX1, MTA1, MTOR, MYB, MYBL2, MYCN, MYOG,
NBN, NCOA2, NCOA3, NCOR1, NCOR2, NDRG1, NDUFB9, NEDD8, NFE2L2, NFKB1, NFYA, NFYB, NFYC, NLRC4, NOL7, NPM1, NR0B2, NR1H2, NR2E3, NR3C1, NR4A2, NTRK1, NUCLEOLIN, OPTN, ORC4,
OTUB1, OTUD1, P4HB, PACSIN1, PACSIN3, PAFAH1B3, PAK1, PARK7, PCBD1, PCK1, PCM1, PCNA, PDCD2, PECAM1, PELP1, PGR, PHB1, PIAS4, PIDD1, PLCG1, PLD2, PML, PMVK, POLR2A, POU2F2,
POU3F2, POU5F1, POU5F1B, PPP1CA, PRDX1, PRKAA1, PRKAA2, PRKCA, PRKN, PRKRA, PRMT1, PSMC5, PSMD10, PSMD11, PSMD12, PSMD2, PSMD4, PTEN, PTK2, RAC1, RAF1, RAI1, RARA, RB1, RB1CC1,
RBBP4, RBBP7, RBM39, RBP1, RBPJ, RCC1, RCHY1, REL, RELA, RFC1, RHEB, RICTOR, RIPK1, RPA2, RPL11, RPL5, RPS10, RPS3, RPS6KA1, RPS6KA5, RUBCN, RUNX1, RUNX2, RUVBL1, RUVBL2,
RXRA, SERBP1, SET, SETDB1, SETSIP, SF1, SFPQ, SH3GL2, SIN3A, SIRT1, SKIL, SKP2, SLC27A4, SLX1A, SLX1B, SMAD1, SMAD2, SMAD3, SMAD4, SMARCA2, SMARCA4, SMARCA5, SMARCAD1, SMARCB1, SMARCC1,
SMARCC2, SMARCE1, SMC1A, SMC3, SMN1, SMN2, SNAPIN, SNCAIP, SND1, SNIP1, SOX2, SP1, SPI1, SQSTM1, SREBF1, SREBF2, SRF, SRRM1, SRRM2, SS18L1, STAT1, STAT3, STUB1, SUMO1, SUMO2,
SUPT3H, SUV39H1, SYN1, SYT1, TAF10, TAF11, TAF13, TAF15, TAF1B, TAF3, TAF5L, TAF7, TAF9, TAL1, TARDBP, TBP, TBPL1, TCF7L2, TELO2, TERF1, TERF2, TFAP2A, TGM2, THRA, TK1,
TLE1, TMPO, TNFRSF1A, TOLLIP, TP53, TP53BP1, TP73, TRAF2, TRAF6, TRIM27, TRIM28, TRIM32, TRPV1, TRRAP, TSG101, TTK, TUBA1A, TXN, UBC, UBE2E2, UBE2I, UBQLN1, UBTF, UCHL1, UFD1,
UIMC1, UNC119, USF1, USF2, USP16, USP7, VAV1, VHL, VIM, WAS, WDR48, WDR5, WIPF1, WWOX, XIAP, XPC, XRCC5, XRCC6, XRN2, YWHAE, YWHAQ, YWHAZ, YY1, ZBTB16, ZBTB4,
ZHX1, ZNF24

Study: PMC3669416
